Organism: Bos taurus
Source: Gene Ontology annotations
Aspect: biological process
Evidence codes: IEA electronic annotation

Genes annotated directly (3):
- CCDC40 (coiled-coil domain 40 molecular ruler complex subunit): involved in, IEA
- NPHP3 (nephrocystin 3): involved in, IEA
- DNAAF1 (dynein axonemal assembly factor 1): involved in, IEA

GO term: determination of pancreatic left/right asymmetry
Determination of the asymmetric location of the pancreas with respect to the left and right halves of the organism.
Identifier: GO:0035469
Parent terms: is a determination of left/right symmetry; part of pancreas development
